Organism: Homo sapiens
Source: miEAA, miRTarBase mature

microRNAs (97):
hsa-miR-1343-3p, hsa-miR-367-5p, hsa-miR-10b-5p, hsa-miR-3620-3p, hsa-miR-7151-3p, hsa-miR-6727-3p, hsa-miR-548c-3p, hsa-miR-6789-3p, hsa-miR-4537, hsa-miR-570-3p, hsa-miR-6802-3p, hsa-miR-3190-5p, hsa-miR-5692c, hsa-miR-650, hsa-miR-548x-3p, hsa-miR-4257, hsa-miR-590-3p, hsa-miR-1281, hsa-miR-6086, hsa-miR-1227-3p, hsa-miR-4279, hsa-miR-4732-3p, hsa-miR-6791-3p, hsa-miR-3926, hsa-miR-569,
hsa-miR-548ah-3p, hsa-miR-4438, hsa-miR-431-5p, hsa-miR-377-3p, hsa-miR-548as-3p, hsa-miR-6511a-5p, hsa-miR-548ae-3p, hsa-miR-4485-5p, hsa-miR-4421, hsa-miR-377-5p, hsa-miR-6821-3p, hsa-miR-4423-5p, hsa-miR-558, hsa-miR-1976, hsa-miR-6783-3p, hsa-miR-3160-3p, hsa-miR-1277-5p, hsa-miR-6829-3p, hsa-miR-5692a, hsa-miR-17-3p, hsa-miR-548aq-3p, hsa-miR-548aj-3p, hsa-miR-744-3p, hsa-miR-548s, hsa-miR-3149,
hsa-miR-6884-5p, hsa-miR-6742-3p, hsa-miR-4735-5p, hsa-miR-6852-5p, hsa-miR-4695-5p, hsa-miR-2053, hsa-miR-214-3p, hsa-miR-6872-3p, hsa-miR-6840-3p, hsa-miR-6790-3p, hsa-miR-5692b, hsa-miR-660-3p, hsa-miR-2276-3p, hsa-miR-6747-3p, hsa-miR-1304-3p, hsa-miR-23a-5p, hsa-miR-4252, hsa-miR-939-3p, hsa-miR-548j-3p, hsa-miR-485-5p, hsa-miR-744-5p, hsa-miR-7855-5p, hsa-miR-665, hsa-miR-1827, hsa-miR-548am-3p,
hsa-miR-5011-5p, hsa-miR-23b-5p, hsa-miR-6865-3p, hsa-miR-640, hsa-miR-190a-3p, hsa-miR-1306-5p, hsa-miR-10a-5p, hsa-miR-1910-3p, hsa-miR-433-5p, hsa-miR-4710, hsa-miR-26b-5p, hsa-miR-3612, hsa-miR-4487, hsa-miR-4722-3p, hsa-let-7b-5p, hsa-miR-4775, hsa-miR-1228-3p, hsa-miR-6501-5p, hsa-miR-6890-3p, hsa-miR-5582-3p, hsa-miR-2467-3p, hsa-miR-183-5p

microRNA set: GSR
